Organism: Homo sapiens
Source: Harmonizome dataset HMDB Metabolites of Enzymes
Set type: metabolite
Association: protein-metabolite associations by manual literature curation
Measurement: association by literature curation

Genes (8):
ACP6 AGK ENPP6 LIPE MGLL MOGAT1 MOGAT2 MOGAT3

Set: MG(0:0/18:4(6Z,9Z,12Z,15Z)/0:0)
Link: http://www.hmdb.ca/metabolites/HMDB11541
